Organism: Homo sapiens
Source: MSigDB 2026.2.Hs, Human Phenotype Ontology

Members (13):
RIPK4 ITGB4 ITGA6 PAX3 MYH3 TAF4 EFNB1 CHRNG ADGRG6 KCNK3 CHUK PLEC GPC6

Gene list: HP_AXILLARY_PTERYGIUM
Axillary pterygium. Presence of a cutaneous membrane (flap) in the armpit. []
Exact source: HP:0001060
